translation activator activity
Homo sapiens, Gene Ontology annotations

Any of a group of soluble proteins functioning in the activation of ribosome-mediated translation of mRNA into a polypeptide.

Identifier: GO:0008494
Parent terms: is a translation regulator activity
Aspect: molecular function
Evidence codes: IBA biological aspect of ancestor; IDA direct assay; IMP mutant phenotype; TAS traceable author statement

Genes annotated directly (9):
- ABCF1 (ATP binding cassette subfamily F member 1): enables, IDA PMID:19570978
- BOLL (boule RNA binding protein): enables, IDA PMID:16001084; IBA
- DAZ1 (deleted in azoospermia 1): enables, IDA PMID:16001084; IBA
- DAZL (deleted in azoospermia like): enables, IDA PMID:16001084; IBA
- DHX29 (DExH-box helicase 29): enables, IMP PMID:20018725
- LARP1 (La ribonucleoprotein 1, translational regulator): enables, IMP PMID:24532714
- PABPC1 (poly(A) binding protein cytoplasmic 1): enables, TAS PMID:11997512
- PAIP1 (poly(A) binding protein interacting protein 1): enables, IDA PMID:9548260; IBA
- RPS27L (ribosomal protein S27 like): enables, IDA (part of DNA damage response, signal transduction by p53 class mediator; has input CDKN1A) PMID:18056458

Genes annotated directly: enables, IBA (5):
CTIF, DAZ2, DAZ3, DAZ4, MIF4GD
